Organism: Mus musculus
Source: miEAA, GO Annotations indirect mature

microRNAs (284):
mmu-let-7a-5p, mmu-let-7b-5p, mmu-let-7c-5p, mmu-let-7d-5p, mmu-let-7e-5p, mmu-let-7f-5p, mmu-let-7g-5p, mmu-let-7i-5p, mmu-miR-101a-3p, mmu-miR-101b-3p, mmu-miR-105, mmu-miR-106a-5p, mmu-miR-10a-5p, mmu-miR-10b-5p, mmu-miR-1187, mmu-miR-1192, mmu-miR-1195, mmu-miR-1197-3p, mmu-miR-1199-5p, mmu-miR-122-5p, mmu-miR-124-3p, mmu-miR-124-5p, mmu-miR-125a-3p, mmu-miR-1264-3p, mmu-miR-126a-3p,
mmu-miR-128-3p, mmu-miR-129-1-3p, mmu-miR-129-2-3p, mmu-miR-129-5p, mmu-miR-1306-5p, mmu-miR-130a-3p, mmu-miR-132-3p, mmu-miR-133a-3p, mmu-miR-136-5p, mmu-miR-139-3p, mmu-miR-139-5p, mmu-miR-140-3p, mmu-miR-140-5p, mmu-miR-143-3p, mmu-miR-143-5p, mmu-miR-145a-5p, mmu-miR-146a-3p, mmu-miR-146a-5p, mmu-miR-148a-3p, mmu-miR-149-5p, mmu-miR-150-5p, mmu-miR-155-5p, mmu-miR-15a-5p, mmu-miR-16-5p, mmu-miR-17-3p,
mmu-miR-17-5p, mmu-miR-181a-5p, mmu-miR-181b-5p, mmu-miR-181c-5p, mmu-miR-181d-5p, mmu-miR-182-3p, mmu-miR-183-5p, mmu-miR-184-3p, mmu-miR-186-5p, mmu-miR-1894-5p, mmu-miR-1896, mmu-miR-18a-5p, mmu-miR-1903, mmu-miR-190a-5p, mmu-miR-1912-3p, mmu-miR-1927, mmu-miR-1929-5p, mmu-miR-1930-5p, mmu-miR-194-5p, mmu-miR-1948-3p, mmu-miR-1950, mmu-miR-1955-5p, mmu-miR-1958, mmu-miR-1961, mmu-miR-1964-5p,
mmu-miR-1967, mmu-miR-1969, mmu-miR-1971, mmu-miR-1981-5p, mmu-miR-1983, mmu-miR-199a-3p, mmu-miR-199b-3p, mmu-miR-19a-3p, mmu-miR-19b-3p, mmu-miR-1a-3p, mmu-miR-1b-5p, mmu-miR-201-5p, mmu-miR-202-3p, mmu-miR-203-5p, mmu-miR-204-5p, mmu-miR-205-5p, mmu-miR-206-3p, mmu-miR-20a-5p, mmu-miR-20b-5p, mmu-miR-210-3p, mmu-miR-211-5p, mmu-miR-2136, mmu-miR-223-3p, mmu-miR-23a-3p, mmu-miR-24-3p,
mmu-miR-26a-5p, mmu-miR-27a-3p, mmu-miR-27b-3p, mmu-miR-2861, mmu-miR-28a-5p, mmu-miR-290a-5p, mmu-miR-291a-3p, mmu-miR-292a-5p, mmu-miR-294-3p, mmu-miR-295-3p, mmu-miR-297a-5p, mmu-miR-297b-3p, mmu-miR-297b-5p, mmu-miR-297c-5p, mmu-miR-298-5p, mmu-miR-29a-3p, mmu-miR-29b-1-5p, mmu-miR-29b-3p, mmu-miR-301b-3p, mmu-miR-302a-3p, mmu-miR-302b-3p, mmu-miR-302c-3p, mmu-miR-302d-3p, mmu-miR-3059-5p, mmu-miR-3064-5p,
mmu-miR-3065-5p, mmu-miR-3073a-5p, mmu-miR-3082-5p, mmu-miR-3085-3p, mmu-miR-3086-3p, mmu-miR-3087-3p, mmu-miR-3089-5p, mmu-miR-3090-5p, mmu-miR-30a-5p, mmu-miR-30d-5p, mmu-miR-30e-5p, mmu-miR-3100-3p, mmu-miR-3103-3p, mmu-miR-3106-5p, mmu-miR-3110-5p, mmu-miR-320-3p, mmu-miR-324-3p, mmu-miR-326-3p, mmu-miR-329-3p, mmu-miR-33-5p, mmu-miR-330-5p, mmu-miR-335-3p, mmu-miR-337-3p, mmu-miR-338-5p, mmu-miR-340-5p,
mmu-miR-342-3p, mmu-miR-343, mmu-miR-344d-3p, mmu-miR-344e-3p, mmu-miR-344f-3p, mmu-miR-346-3p, mmu-miR-3470b, mmu-miR-3473b, mmu-miR-3473c, mmu-miR-34a-3p, mmu-miR-34a-5p, mmu-miR-34b-5p, mmu-miR-34c-5p, mmu-miR-362-3p, mmu-miR-362-5p, mmu-miR-363-5p, mmu-miR-365-3p, mmu-miR-369-3p, mmu-miR-370-3p, mmu-miR-374b-5p, mmu-miR-374c-5p, mmu-miR-377-3p, mmu-miR-380-5p, mmu-miR-381-3p, mmu-miR-3961,
mmu-miR-3967, mmu-miR-3968, mmu-miR-3971, mmu-miR-410-3p, mmu-miR-412-3p, mmu-miR-425-5p, mmu-miR-433-3p, mmu-miR-434-3p, mmu-miR-448-3p, mmu-miR-448-5p, mmu-miR-452-5p, mmu-miR-466a-3p, mmu-miR-466a-5p, mmu-miR-466b-3p, mmu-miR-466c-3p, mmu-miR-466d-3p, mmu-miR-466d-5p, mmu-miR-466e-3p, mmu-miR-466e-5p, mmu-miR-466f-3p, mmu-miR-466h-5p, mmu-miR-466i-3p, mmu-miR-466i-5p, mmu-miR-466j, mmu-miR-466k,
mmu-miR-466l-3p, mmu-miR-466l-5p, mmu-miR-466m-3p, mmu-miR-466m-5p, mmu-miR-466n-3p, mmu-miR-466n-5p, mmu-miR-466o-3p, mmu-miR-466p-3p, mmu-miR-466p-5p, mmu-miR-466q, mmu-miR-467a-5p, mmu-miR-467f, mmu-miR-467g, mmu-miR-470-5p, mmu-miR-471-3p, mmu-miR-488-3p, mmu-miR-490-5p, mmu-miR-491-5p, mmu-miR-494-3p, mmu-miR-495-3p, mmu-miR-499-5p, mmu-miR-501-5p, mmu-miR-503-5p, mmu-miR-5101, mmu-miR-511-3p,
mmu-miR-511-5p, mmu-miR-5113, mmu-miR-5114, mmu-miR-5121, mmu-miR-5125, mmu-miR-5127, mmu-miR-5129-5p, mmu-miR-5135, mmu-miR-532-3p, mmu-miR-532-5p, mmu-miR-539-3p, mmu-miR-539-5p, mmu-miR-541-5p, mmu-miR-542-3p, mmu-miR-543-3p, mmu-miR-590-3p, mmu-miR-592-5p, mmu-miR-654-3p, mmu-miR-665-3p, mmu-miR-667-3p, mmu-miR-669b-5p, mmu-miR-669c-3p, mmu-miR-669d-5p, mmu-miR-669f-3p, mmu-miR-669g,
mmu-miR-669i, mmu-miR-669j, mmu-miR-669m-3p, mmu-miR-669m-5p, mmu-miR-669n, mmu-miR-672-5p, mmu-miR-677-5p, mmu-miR-681, mmu-miR-684, mmu-miR-686, mmu-miR-691, mmu-miR-692, mmu-miR-694, mmu-miR-703, mmu-miR-705, mmu-miR-706, mmu-miR-708-5p, mmu-miR-709, mmu-miR-712-5p, mmu-miR-743a-3p, mmu-miR-743b-3p, mmu-miR-758-3p, mmu-miR-760-3p, mmu-miR-7a-5p, mmu-miR-7b-5p,
mmu-miR-804, mmu-miR-8114, mmu-miR-875-3p, mmu-miR-883a-5p, mmu-miR-883b-5p, mmu-miR-9-5p, mmu-miR-92a-3p, mmu-miR-93-5p, mmu-miR-98-5p

microRNA set: nervous system development (GO:0007399)
